ZBTB18
Homo sapiens, Harmonizome dataset JASPAR Predicted Human Transcription Factor Targets 2025

zinc finger and BTB domain containing 18. This gene encodes a C2H2-type zinc finger protein which acts a transcriptional repressor of genes involved in neuronal development. The encoded protein recognizes a specific sequence motif and recruits components of chromatin to target genes. Alternative splicing results in multiple transcript variants. [provided by RefSeq, May 2013] (NCBI Entrez Gene Database, 10472)

Link: https://ncbi.nlm.nih.gov/gene/10472
Set type: transcription factor
Association: target gene-transcription factor associations predicted using known transcription factor binding site motifs
Measurement: association by computational motif search

Genes (2500):
CSF2RA, GRK1, PRR20E, H4C15, H3C7, ASMT, PTBP1, QTGAL, VDAC2, NT5C1B-RDH14, TSR2, GABRR1, PGAM4, PLPPR2, SSU72L4, SSU72L1, MAL2, RGPD1, NANOGP8, ALG10B, STK4, PPAN-P2RY11, GPR52, EPS8L2, OOSP1,
PCDHA6, ZNF197, SSU72L2, HBS1L, PNKD, RGS14, PVALEF, FGG, GNGT1, VN1R5, POLG2, MMP1, DGKB, CCDC196, RNF7, BANK1, CYB5A, SPMIP11, ZNF761, RGL4, TTR, CCL11, SUCNR1, TSPY10, CTSK,
FAM89B, TAS2R5, CTRL, PDE4C, TMEM176A, CYP4F3, EBLN2, DUT-AS1, SLC1A6, SLC7A13, GABRR3, OR2B2, TAAR2, GALNT14, CD3E, RHOD, SULT1B1, RPL3L, PRXL2A, DNPEP, KRTAP13-3, AREG, CCDC197, C1QTNF1, DDC,
KRTAP9-3, TSSK1B, HBG1, IL17F, NANOS1, LPAR6, MMACHC, CTAGE8, CRIPT, IL12RB2, BRIP1, GUCA1ANB-GUCA1A, IRF9, DMD, IZUMO3, TMEM117, RALGPS1, ZKSCAN2, MTARC2, GRM7, AKR1C1, CABP4, STATH, ZBTB47, ZP4,
FOCAD, GLI4, TAS2R8, DENND3, ARHGEF6, ENTHD1, SYCP2, CYSRT1, MAGEC3, PSG8, BUB1B-PAK6, PRPS1L1, SLC22A25, FABP9, OR4F17, POTEB3, GNL1, OR51A4, HSCB, RBMXL3, STAT5A, FBF1, KLK1, CLDN8, OR3A3,
SSX4, AGA-DT, KRTAP5-2, DCANP1, SNX31, SLC25A18, RBM47, TRIM15, LIPC, ARTN, LOC107985101, KIF4A, SUV39H1, CA6, DKK2, PNPLA5, NLRP2B, DDX56, LILRA1, ZBTB3, OR51E1, ZNF138, ZNF559, DEFB125, TBC1D3K,
TBC1D3E, LRRC34, CFAP73, CLIC2, PLA2G12B, GBP2, OR4M2B, MELK, ST18, SACK1A, FAM209A, SLC51B, PSMC1, MAPRE2, VWA5A, GRAMD1B, SRRM1, SPRYD3, NFKB1, SMC4, ATF7IP2, RNASE7, RAB39B, MRPL33, B3GNT2,
CCDC142, NPS, H2BW2, MYADML2, OR5B2, DAPL1, ASB14, PTPRF, NUP35, KRTAP2-3, DRICH1, TBC1D3G, TMEM225, FIBCD1, DNAH2, PRAMEF26, DIRAS3, NUDT19, CD48, SCAND3, GNPDA1, UBL4B, SPATA31F3, SSU72L5, PTPRU,
DGAT2, ANKRD2, TC2N, GPBP1, PCDHB1, TSPAN16, TEX47, TEX53, WDR13, RBCK1, IFT56, NCR3, NLGN4X, DHX34, ESR1, IL12B, KDM4E, LITAF, LGALS9, PHF20L1, ZNF488, BTBD17, VCF1, SBF1, SCARB1,
SLC38A4, MPZ, TRIM49D2, FAM229A, HSPA4, ZSCAN16, HEATR9, KRTAP27-1, GAL3ST3, DLST, TBX15, RAB3GAP2, SEMA3C, MFSD1, SIRPA, STON1-GTF2A1L, TACR1, CASP10, CEP89, SSR4, THEM5, TMEM140, ACCSL, STAMBP, CAPN9,
PPL, DDI2, SECTM1, ECT2L, VWA3A, MBD3L5, MOGAT3, ARMCX5-GPRASP2, ZAN, LGALS7B, PES1, TIAM2, MEFV, NUBPL, CYP8B1, SYS1, OR1K1, BDKRB1, OR10H4, PLCD4, PKN2, MACROH2A2, BTNL8, ESYT3, CPAMD8,
ADPGK, UBP1, LGALS3, TAF11L7, TEKT1, RNF11, NTF4, LYPD6B, PYHIN1, CFH, MRGPRE, GLYATL1B, IAPP, SPICP3, OTULIN-DT, NPIPB5, LDHD, NHLH2, PIGF, MAGEA8, KLHL36, TTK, DPEP1, PAQR8, PNOC,
MBL2, HPCA, QTRT2, SMIM21, MINDY4, TMEM52B, MITF, FAM217A, FBXW8, HLA-DQB2, SLC37A1, FMC1-LUC7L2, ANO9, NFIA, RAB7A, IRF7, KLK2, DNAJC25, DNAJC25-GNG10, FAM227A, CBY1, OR4C13, MS4A7, SBDS, PPP1R8,
HCAR3, HCAR2, WSCD1, KCNIP1, ARMC5, TNRC6A, ARHGAP25, SMTN, MICU3, MRPS10, CENPS-CORT, NSG2, ZNF749, SLC38A1, TIMM50, OR51G2, ZACN, SMOC1, ZNF701, CACNG6, SPACA3, FNDC9, NCAPG, IL36RN, LYZL1,
MEP1B, OR52L1, GSTA3, CDADC1, GNG14, OR52E2, REP15, DEFA6, OR51A2, OR4B1, FBXL15, THRSP, SCIMP, KIF4B, ZNF317, TACR2, UBE2D2, PRCP, RAB6C, EIF3C, SCOC, FOXR2, DEFB106A, KRTAP9-1, SLC9A7,
TAS2R20, PAPPA, WFDC1, SRSF11, LRRC40, HS6ST3, TLR3, ATP6V1B1, DEXI, CCM2, INPP1, DKK4, SLC52A3, TAC4, PIK3R6, NNT, MFSD11, CADPS, MAGEA11, NDUFB9, HSD17B3, NDUFS4, DNTTIP2, IFFO2, PLEKHG2,
SSX2B, PXYLP1, ANGPT1, LRRC72, C8B, TGFBR2, MAGED2, DYTN, MBNL2, ADAMDEC1, OLFML2A, CRIPTO3, UGT3A2, PRAMEF15, CD83, UTP6, TAAR6, CREB3L1, SLC39A8, SYT8, TMEM270, HSPA13, NCBP2L, LETM2, APOBR,
MINAR2, SLC11A1, GLRB, PXDN, TREX1, DEFB110, WNT5A, CRB3, MCIDAS, PDPK1, RIPOR2, NOP53, SERPINA7, RNF113B, PCARE, ZNF282, KRT33A, MYBPC2, PGBD1, POLR2J3, SLC26A7, LIN28A, CD86, PCOLCE, BLNK,
UBE2Z, MMP26, COLEC12, TANK, SPEGNB, OR5M3, MUC20, LLGL1, AQP6, NMT1, CSRNP1, OR4A16, SAMD8, RAB18, PPT2, ITIH2, SLC23A3, CYP11B2, MAP1S, RAB3D, MCEMP1, LRRN3, GIGYF2, CIB3, KRTAP9-2,
PPP2R2B, YJU2B, PROM2, STIM1, CBR3, OR10G4, MFAP5, FXYD1, ARFGAP3, CD8B, CTSL, FCRL1, SSU72L6, AADACL3, BCR, ATXN3L, OXT, LRIT2, MBOAT7, AOX1, DDTL, LPP, ACSS3, TIA1, OR8D4,
EPAS1, XIRP1, CRYBG2, FTHL17, APOBEC4, KLHL8, LRIG3, LIMD1, NHERF4, CMTM3, NOL4, CLPB, BPIFA3, SSU72L3, SLC4A3, KRTAP9-4, SLC6A4, PDHX, PTRH2, EFTUD2, DNAAF19, CLEC2D, PPBP, LILRB4, OASL,
PRAMEF6, OR5AC2, HVCN1, ISY1-RAB43, PECR, NAA35, BECN1, RHOH, TMPRSS4, SHCBP1, CALN1, CLK4, ZBTB38, TEX36, WDR20, CD200R1, OR6C4, SLC37A3, GRID2, TNMD, FDPS, ARHGEF7, RHOBTB2, LYRM7, OR2M2,
ZNF211, FAM216B, TSPOAP1, NDUFB2, PIGBOS1, HEMGN, MEAK7, SFTPA2, TMEM107, POLR1A, TCAF1, SCGB1C2, OR2T11, TEX101, PDILT, TUNAR, FMNL2, SSBP1, OR2T10, ZNF750, CIMIP2A, CASQ2, OR51I1, TUBG2, AKAP6,
EDDM3A, PRSS51, DNAH10, PCDHGB4, TOMM40, SPATA46, PRPSAP2, PLA2G4C, SOD3, PTCHD4, BCL2L2, PBXIP1, IL7R, WDR73, ZWINT, CPB1, IFI35, RAD54L, DNAJC15, DYNLRB1, HOXC12, ALDH3A1, RNF6, NCOA3, TFAM,
PICK1, DDX54, RITA1, PGAM2, NPIPA8, RFPL4A, ATP13A5, CST9L, CPA5, PNLDC1, SCYGR5, OR2T27, VEGFD, VNN1, SLC6A13, OR6K6, GCNT3, GIMAP4, NSD2, CXCR1, SELENOP, CFAP69, POLR1D, PPP1R12B, SLCO1B1,
WASHC3, SELENOT, REEP3, KRTAP12-3, IGFL4, ATP7A, NUMB, PRAMEF4, AKAP4, ASDURF, HIP1R, NDUFA1, RNF113A, BANP, RSAD1, TRIM6-TRIM34, ID3, GET3, GP9, H2BC9, MAGEA12, CSAG1, CYP11B1, DPEP2, SLC25A41,
LUZP2, FEM1C, HTR3A, SERTAD4, TAGLN3, CYP1B1, BCL7A, FSD1L, TXK, GABRA1, CFAP107, STAT4, PRRT1B, ENPP6, CXCR2, PODXL2, SH2D1B, TCEAL6, CLEC12B, KRTAP23-1, GTF3C4, SMAD5, SLC9A4, TADA2B, ANXA8L1,
PCDHB13, BNIP3L, RANGRF, SULT1E1, NCF1, IL18BP, GIMAP6, PLEKHF2, TTLL10, KIF7, ANO7, ALDH1L1, CATIP, IFNW1, BMP10, DDR2, PCDHB8, CYP1A1, IL17RC, NANOS2, NAIP, SOCS5, ABCB4, JADE1, SIPA1L1,
ASIC2, BRDT, SLC14A2, TMEM174, BMP15, RBMY1D, P2RY13, IL22RA2, SLC22A13, TTLL3, IPO5, CLINT1, KLC3, SEPSECS, P2RY10, FCRL3, SMPX, TPM3, RNF17, UQCC4, ARHGAP24, NIPSNAP2, KRTAP20-4, OR2G6, NAPSA,
ITGB5, SUN3, KCNMB3, UNC5B, DUSP21, CD200R1L, LTA, PRSS53, RBAK-RBAKDN, TMEM86B, OR5H14, CCN4, HJV, GCNT7, TUBAL3, CAPNS2, TSACC, GLCCI1, TMEM236, AGBL5, LY75-CD302, TLDC2, SLC15A2, PHLDB2, OR2A7,
RPL5, MYO16, AZGP1, ASTE1, SLC25A15, PROC, FAM228A, SYT12, COPZ1, CHGA, EIF4EBP3, H3C13, LRRC52, LCE3C, TBCC, MAT1A, SMIM31, PDCD6IP, SMARCA2, ZCCHC4, COL6A5, PATE1, NUPR2, EPX, LYZ,
GKN1, MNS1, GPX3, PAX5, CYB5R5, ETFBKMT, DGAT2L6, DCD, SLC5A11, KRTAP19-7, GJB3, RAD52, ERC1, PLAUR, CSTF2T, VPS51, CATSPERH, PDPN, OR5AK2, NFE2, SYF2, CNDP2, PADI6, SYCN, ENPP5,
SAMD7, ZNG1E, NEU4, DHX58, CILP, TREML2, HSFY1, TCN2, CDHR4, MPP7, FBXL6, PROSER1, EFCAB9, D2HGDH, OR8B12, EEF1AKMT3, LCE3B, RND3, BDH2, H3-3A, IGIP, SERPINB12, SGPP2, SDR9C7, TFF2,
CLDN20, FAAP24, GBP7, TMEM128, LMO7, B4GALT3, SYPL2, FRRS1L, ZNF844, ING1, ARSI, GPR142, CD84, ZNF157, OR2T33, MAPK8, NFIB, TTF2, ITM2B, GRIA2, CTSZ, OCSTAMP, BHLHE22, SRD5A3, VHLL,
SLAMF9, MPZL1, OR11H1, OR11H12, PXMP2, RXRA, TAFA1, CCDC89, KLHL4, OR2D2, MGAM2, TMEM202, OVCH2, NPHS2, PLA2G4A, PALD1, CDC20B, SCIN, LRRC74A, TMEM53, SLC22A12, PSKH2, TRERF1, SESN3, WIPI1,
MRGPRX2, GDI2, HNRNPA1L3, XAB2, PNMA6F, TXNDC9, BCHE, HILPDA, CETP, PPP2R3B, ZNF80, GAB4, NDUFV1, SPHK1, PSG9, KIF23, HGS, S100P, SLC12A5, OR5L1, SPINT4, AWAT1, SPON2, CCDC77, AQP4,
KDM5A, SLC25A45, DCAF6, MLF1, PYCARD, RNASEH2A, GAD1, APOA4, MRPL17, RASGEF1B, OR5K4, GNAT3, TRPC4AP, CAMK2B, SNX19, CXCL17, SNRPB2, OR10G2, IRF2-DT, COL10A1, KLK4, UGT2B7, KBTBD8, CUBN, ALDOC,
TENM1, ERVH48-1, DKK3, PEMT, OR2T5, MBD4, POLR1B, IGSF8, OR1L6, HID1, SLC46A1, ADORA3, HEPN1, ARHGEF4, CDH9, CEP350, GGT5, MS4A14, PLPPR5, TTC39A, POU2AF3, ADPRH, ZNF451, PXK, EVX1,
GCG, CSNK2A2IP, RSPH1, EGFL8, PGAP1, NTM, GUCY1A1, FMO1, SCN7A, SRFBP1, OPRM1, KHNYN, SCG5, SPRR1B, LCE3D, KMO, SRP68, SGK3, MYPN, CHURC1-FNTB, TRAT1, ECHDC2, BPNT1, CMC4, COG5,
DUS4L-BCAP29, KPRP, TLL2, EIF4B, GARIN5B, TSPYL2, EFNA4, EFNA4-EFNA3, ZG16, SNTB1, NIT2, UCN3, TM4SF4, FAM187B, AMMECR1, GNG5B, METTL18, ARHGAP45, ZNF260, CARD14, GRIK5, ADGRG5, NOTCH2NLB, PXMP4, ETFRF1,
UTS2R, ABHD10, C4BPA, SYNPO, PDLIM2, NPEPL1, ARK2C, ADH7, CNPY1, KRT20, MAMDC2, OR2W3, HNF1A, ACTL7A, OSBPL10, PAX3, MOGAT1, EEF1A2, KCTD17, KRTAP2-2, KANSL3, FER1L5, CYP1A2, PRPF38B, FCRLB,
PDZD11, RAB1B, CCDC73, ADAMTS12, RNF133, TLL1, ZNF831, TOGARAM2, TCF7, TGFB3, CRELD2, SLC36A3, CNOT10, PGM2L1, SRSF8, SOAT2, OAS3, BTLA, CHEK2, MZB1, RASAL1, TNFRSF17, SERINC2, PMPCB, VIT,
SP8, OR52N4, TAS2R19, CSTA, NEUROD4, NOMO3, NOMO1, NAT8, SPSB2, OR52B4, MAGED4, GPAM, MTAP, PPP3CC, OR2AP1, IST1, POTEI, POTEG, POTEC, NCKAP5L, PCDHGA6, PRSS21, ATP6V1G3, PSEN2, ANKRD40CL,
MAK16, DTD1, CXXC1, CRABP2, SFXN4, PCDHB10, CFAP299, SNAI2, MRPL44, TATDN1, SLC25A52, GARS1, RUBCN, GARIN1B, SNRK, HSPB3, ARRDC4, OR52E6, ARHGEF15, KCNG4, ERMN, DYNC1I1, GALNT18, GPR25, OR11H6,
THOP1, GPHRA, ZBED2, CDSN, OOSP2, ADCY8, MEIG1, POTEB, HTR3B, ATP1A4, KRTAP13-1, CTNNB1, CHRNB3, HIVEP2, RPS6KC1, OR4C45, PXDNL, PRR19, USP18, IL31, MRM1, ZNF385A, OCM2, NPPA, RIMOC1,
ALG2, BTF3L4, DNAJC6, SULF2, SLC14A1, BPIFB1, SEC14L4, KRT10, PHETA2, MARCO, BSPRY, NUDT5, OGFRL1, PDHA1, SELENOV, TROAP, SLC8B1, GPATCH2L, TDRD7, KCTD3, POLH, CYP3A43, SPAG16, CYP4B1, RGPD5,
CD163L1, OR51V1, CEP164, MAMLD1, KCTD4, CBY3, EHHADH, ABHD14A-ACY1, STX19, TPD52L1, HAP1, LHX2, TGIF1, CCDC200, VSIR, COX7C, MCM5, MYH16, LEMD3, SLAMF8, ZIM3, FPR1, TPST1, FABP6, TNIP1,
RNF185, CHRNA1, TSPAN13, GGACT, ASZ1, RBM12B, LRRC55, EPN3, NRROS, PIGX, OR2V2, PRSS2, MIDEAS, SCEL, CTNNBL1, SERTM2, PCOLCE2, CLDN4, AARS2, FUT5, TMED7-TICAM2, VCX3B, RNASEH2B, CELF3, APOC1,
MTPAP, EXOSC4, NRIP2, MTRF1, CSNK2A2, FLT3LG, SNRPN, BPIFA2, XKR7, ASB15, TCEA1, AIFM2, OR5H1, SCGB1D4, BLOC1S3, RUNDC3A, ZDHHC24, RSPO1, TSPO2, CCL26, PSMC2, SCN2A, UTP25, BOD1L2, SLC6A7,
SPANXA2, L1TD1, MYF6, WDR18, FAM167A, CLEC3B, FBXO34, OR51G1, CFI, TNNT1, OR8K5, MVP, SERPINB7, PIAS4, IZUMO2, ARHGAP29, CERS4, ETDC, C1QBP, FUT9, HDLBP, SFTPA1, GALNS, ACADVL, ZNF551,
PRAMEF20, DCLRE1B, TSC1, MAGEA1, THSD7A, CRHBP, CD164L2, GLCE, KRT36, CD302, PIN4, SMIM42, SAA2, PPIF, PARP15, FARP1, TCF12, APBA3, JARID2, FGFBP3, NRM, FIRRM, TRMT9B, ANKRD37, CLEC7A,
HIPK1, CHD9NB, RTL8A, GC, GPAT2, CLMP, PTPRC, KRTAP26-1, SLC48A1, PI16, OLIG1, RHOF, PCDHA10, INSIG1, OR7C2, NEURL2, MUSTN1, XKR9, LACTB2, LCE5A, OR9H1, CPE, GOLGA4, FUT3, CCDC38,
GPA33, SAMD15, OR10A4, TRPA1, DALRD3, AEBP2, KRABD1, STIMATE, STIMATE-MUSTN1, OR7A10, KDM3A, UBE2D1, CDRT15L2, OR1L1, TAF11L14, UBE2D3, CISD2, OPLAH, ICE1, PCNX4, SGCG, UMODL1, GJD3, SERPINB3, SERPINB4,
RCSD1, FOLR2, APOL2, GPR151, IFNA2, ZNF155, PLEKHG4B, VCX, PRMT2, HDAC8, OR2F1, IGF2BP3, TRA2A, ANKLE1, DIDO1, FAM90A10, FAM90A19, PYY, NAGS, SPDYE2B, SPDYE1, SPDYE2, ARL4C, PCDHGB2, HTR1E,
SERPINB11, ZNF648, RRAD, DNAJA4, AQP2, POLE3, BET1, CD53, PRR3, ELL, ACSM4, GRXCR1, MRAP, CCER1, PPT1, ZNF74, CD82, FMO3, SIDT2, PACSIN3, CGGBP1, AMHR2, GZMK, KIF5A, MRGPRX4,
ERICH5, OR52B2, MAGEB18, SPATA17, SOAT1, MS4A10, GREP1, AP2M1, ARSH, ATP6V1C2, COPA, ZNF589, MANEA, GSTZ1, MSLN, CCDC54, GTSF1L, AMDHD1, LRFN3, DLEC1, FKBP2, RASD2, RTCB, ALG9, LEAP2,
SERPINC1, TFG, DAB2IP, LCE1B, COX6A1, ADCY6, SLC6A1, OR2H2, CA5B, ARR3, ZWILCH, OR51M1, CAPN8, DOCK3, CLPSL1, OR2A1, TUBB4A, FAF2, PEDS1, FECH, TFDP2, NKPD1, HPDL, KLHDC8B, PLCG2,
DHX37, OR7G1, PRB4, OR56A4, C4B, C4A, ZNF485, TAB2, IL1R1, CORO6, APOL4, FTSJ3, DDX5, EIF5B, PLS3, MLST8, ARMCX3, SLC25A38, OR8H3, ENPP2, H2AB2, ABTB2, KLHL41, DNMT3L, GUF1,
YIPF7, PGBD4, DUSP28, IL36B, IARS2, ST8SIA1, SEMA3A, ARPC2, DIABLO, ZNF429, ACSS1, RSKR, DMRTB1, SRPRB, DPPA2, PCDHA11, ENOPH1, HNRNPDL, MAN2A2, PSG5, LIN7B, FITM2, NIPAL3, MLH3, OSR2,
SLC6A16, TMEM50A, RSRP1, LINC02560, PRSS36, BIRC5, NPHS1, TNF, CCDC190, SLC19A1, SPEM3, NIBAN3, H1-4, RPS4X, KIF2B, GAS2, LAMB1, GLRX2, AEN, MRO, CELA1, AZIN1, EDAR, GPR17, LIPE,
NEDD9, TACR3, CST8, DHRS7B, ADAMTSL4, OAS2, AHR, AMY1B, WWP1, OR2W1, FASLG, UGT1A5, CD80, INPP5J, TTC24, MYB, FIS1, AGMO, LIMS2, WDR38, MLLT11, TMEM238L, CYTH4, FANCL, DHRS7C,
UBE3C, HADH, CBFA2T3, SLC22A16, F12, THEMIS, EXOC3L1, RARRES1, AKAP14, ESR2, GEMIN8, SHOC1, NRF1, AMY1A, GET1, PBX1, FPR3, GRK7, METAP1, RFC5, ZNF107, ALPL, IFTAP, IFIT3, NIPAL1,
ZNF469, EID2, GCC2, COX5A, SPDYE16, DNAAF10, TAS2R1, ANKRD49, IQCJ, MRE11, IL17C, IMPG1, LITAFD, TIFAB, MAB21L4, KRT31, OR6F1, SLFN11, IQCF2, MT1HL1, GOLGA8S, GOLGA8F, ADGRF4, MBD3L2B, DEFB103A,
ZNF654, ZNF804A, SLITRK5, FIBIN, SERPING1, PPARD, FAT2, CCM2L, DUOX2, DUOXA2, GPC5, MRC1, SIRT1, TRMT44, ANKZF1, ZNF502, FATE1, OR2T4, TYW1, CASR, GPRC5A, KRTAP6-2, SIRT7, SPDYE6, IL1A,
TRRAP, PPP1R18, PALMD, OR4X1, JMJD7, JMJD7-PLA2G4B, CARD18, FPR2, TMEM144, NAT14, ZSCAN5C, PRAMEF11, CAMKK2, TRIM54, MAPKAPK5, RNF148, AIMP1, IL12RB1, CTAGE15, EIF6, OR5AU1, ALOX15, IL27, MANBA, PSMB7,
DYNC2H1, KRTAP20-3, HPR, SYT5, RGS18, CYP4F12, MBD3L4, ITGA4, SYNDIG1, LGI1, HRH4, TSPYL6, C1QTNF5, FCN1, OR1J1, LAYN, GOSR1, GLI3, ART4, GNB1, CMTM5, MUSK, LCOR, SERPINI2, MRGPRF,
PRKCI, GLIPR1L1, CTTNBP2NL, POU2F3, ERBB3, ZFAND2B, OR4S1, TAF11L2, SVOP, HESX1, APPL1, GZMA, TSTD1, PCDHA8, SREK1, ZNRF1, GJE1, DAPP1, IFRD1, PHGR1, DOC2A, GLYATL1, SNX10, PARD3, LDHC,
EFHC1, KCNA2, ATP5MG, NTNG2, TECPR1, GFM1, ZDHHC9, ERCC6L2, TIMM10B, ARFIP2, TLK1, NIT1, PFDN2, PSMD9, PRKCH, CERT1, TBC1D21, ZNF354B, SLC61A1, CKMT2, PTPN23, GPR31, CLEC3A, CRTAM, RYR2,
MGST3, DOK3, PIK3R4, LIPJ, MIURF, ERLN, RBM43, CTPS1, GTF2E2, WFIKKN1, KRTAP4-9, ADM5, TPRG1, NAT9, SLC38A12, MCM7, TPRA1, SEC14L3, MPG, TRIM39-RPP21, POP5, MYOC, OAZ1, PTAFR, TOR2A,
MC4R, OR56B4, KRTAP5-7, PKP2, TMEM67, NUP50, FOXP3, MITD1, MRPL30, ATP6V1E1, GSG1, IL5RA, ZNF324, ANKRD33B, GPR6, F13A1, SEMA3B, OR5AP2, C2CD4A, KCNK16, NTN5, SLC5A5, CARMIL3, CLIP4, METTL21C,
DMRT3, GPHN, EFCAB7, GNLY, OR2AK2, ADAM11, COX15, PACS1, CPNE9, EGFL7, MIPEP, MCUB, KRTAP19-8, PHETA1, HGD, LILRA4, PMEL, SPAG1, SMYD5, SPADH, MYL6, JTB, SNX20, DCLK2, SPSB1,
TRHR, SCRG1, CSPP1, DIRAS2, GSTT2, COX7A2, TMEM51, AURKAIP1, JAML, OR4D10, H2AC11, LIPN, KCTD10, UBE3B, CCNI2, CT45A8, FBN2, ZNF549, VCX2, CC2D1A, NDUFB11, NDST3, ABCB6, PLA2G2E, OGFR,
PDE1B, FGF21, RAB19, EIF2D, HAAO, TSHB, FURIN, NBPF10, EIF4EBP2, PF4V1, PSMD14, GPC3, ZNF177, SFRP5, MYH3, LGALS12, ENTREP3, NKAPL, IFT43, CLEC18C, TM7SF3, RNF141, ABCB7, SEMA3D, LRRC73,
MSS51, SIRT5, RD3, POU3F1, KLHL24, SSX1, SCNN1B, ATP10A, SMAD1, IGFN1, SCGB1D1, JSRP1, RHAG, OPTN, SH3TC1, HSD17B12, RNF123, SPMIP3, LOC105378220, COASY, TBX20, FMNL1-AS1, ARL8B, TMC7, TMEM191C,
GATAD1, OR1R1, RNF10, BEST4, ATP5IF1, TEX44, OR1S1, KIF3B, KCTD11, TNPO3, IL36G, STK17B, CFAP157, SLC38A9, IL6R, CLPS, KSR1, RGS8, ZSCAN25, MAFB, CHIA, SCN8A, TMEM167A, TAF11L9, TAF11L10,
TAF11L8, ITGA2B, GIMAP1-GIMAP5, AFTPH, DUSP13B, VSTM4, CLEC1B, ACR, FBXL22, TBX3, SIGLEC1, CYGB, PIK3C2G, UNC13D, SMIM24, KRTAP20-1, SACK1H, RNF14, CA14, CERS2, GRID2IP, MRPL40, COG3, CDH13, HDHD5,
DEFB119, ARL14EPL, CIB4, CSRP1, SLC25A53, CDX1, OR2A42, ZEB2, CES4A, UBQLNL, TNS2, CROCC2, ACKR4, FAM25G, IFI44L, KCNG2, RSL24D1, ZNF446, PCDHA2, EVPLL, PDLIM5, SFTPB, PTPN7, SLC5A7, S100A7,
SLC5A8, NAV3, ZNF843, ARF5, TMEM184B, TMEM89, ZBTB8A, MAPK7, FAM153A, TREM2, LIAT1, ZDHHC2, RPL26L1, CDK5RAP2, DCTN4, TOMM5, BPIFB4, ZNF441, CTNND1, BTBD18, RPL13A, FMO5, BTBD8, PPP1R17, GPR139,
CARD8, DEFB104A, LY6E, RFPL4AL1, DGCR6L, PRKAG2, GFRA4, GATA3, ASB5, ATP13A1, SCN3B, LOC390937, SLC51A, ZDHHC19, NR2C2AP, MCHR1, GNAL, DUSP4, RDH11, ANKRD13A, WDR70, NXPE2, GDF15, RAB20, LILRA5,
CRCP, SELENOM, DPF2, UGT1A1, LOC107987479, FANCM, CNGB3, PLD2, SLC9A9, KRTAP1-5, GABRG2, TRPS1, H2AL3, MYLK3, DDHD2, TLR2, ELAC2, DEUP1, ABCC3, PPM1M, VAMP1, GRM2, SLC17A2, SERPINA2, TAF3,
ARHGEF40, CTSA, OXGR1, HOOK3, TCEAL1, TMEM254, PLK1, FCAMR, RAD51, OOSP4A, YWHAQ, TMEM191B, EIF2B5, PLIN4, VGLL1, HOXB7, LILRB5, SGCD, LPIN1, UQCRC2, ACY3, TMEM234, SLC7A9, RGS20, DPYSL5,
PLCXD2, OR5D18, TAS2R43, CCDC39, ARID3C, SSC4D, YWHAH, CIMIP4, CSNK1G1, SETSIP, RAB33B, PSG3, AP1M2, IGFBP4, FERMT2, H3-7, ZNF114, PRSS38, FOXE3, KRT39, RNF103-CHMP3, TCOF1, PTRH1, CSRNP3, FGD2,
PRSS37, FSIP1, ZNF425, ZNF398, LARP7, SGIP1, NARS2, GRAMD2B, NR1I3, GON4L, SUMF2, KRTAP29-1, TMPRSS2, IGSF1, FCSK, TSGA10IP, RGS21, RAB9B, THY1, FKBP14, PCDHB16, RNF167, SLC25A11, VSTM5, GALK1,
EIF2B3, TRIM49C, FANCF, PDZD9, ALG6, SLBP, DNAJB2, ZNF189, MRPL50, PCDHGA2, OR4Q3, SCYGR2, DES, FERMT1, PRMT6, ATP2C1, APBA2, PTPN6, MYO7B, IDI2, TOPBP1, ZNF483, OR14A16, ZNF395, NELL2,
RGS5, RTP2, RMDN2, GPR88, SPIN2A, TCF21, LY86, VIM, MS4A4A, FBLN2, GREM1, NLRP6, TPRX1, NLRP10, TAL2, OR51F2, DBH, COQ7, RAB3IL1, RYR1, RASGRP1, SELENOH, NHLRC3, HSD17B10, OR4D1,
ANKLE2, DEFB130B, GJA8, KLHL38, ARHGAP42, ALG1L2, YJU2, UTP11, ZNF484, LMOD3, GJB7, ACSM2B, ZNF169, TRDN, SERPINA12, GNRH2, TSPEAR, OR4F21, ZDHHC17, IL2RG, NRP2, TRIM31, MPZL3, GUCA2B, TIMMDC1,
ZNF22, CMTM6, KYAT1, OR13F1, ENKUR, POM121L2, SPATA31E1, SIRPD, GEMIN5, UROS, ZFC3H1, BCCIP, ACOX2, OTUB1, LZTR1, OR2B11, KIR2DL3, CLDND2, SCYGR8, IDI1, CHUK, LRRIQ4, DTWD1, JAZF1, MAN2B1,
WDR83, PRRC1, SCAPER, MEST, KRTAP9-7, CALY, CHRNA5, KLHDC9, PRKG2, BATF, CTAGE9, CTAGE6, RSPH9, CEACAM19, ASB17, CALD1, NUP93, RAB10, IFIT1, GOLGA6L6, GOLGA6L1, GOLGA6L24, GOLGA6L26, ABCG2, FST,
RASL12, KBTBD13, PUDP, NDUFA12, ATOH8, SLC7A5, WIPF1, CNGA3, RNF181, CASP5, CHST6, DNASE2B, DUSP12, TMPRSS11A, DACT1, FUT7, S100A11, ZNF836, OR5H15, TATDN2, OPN3, METTL27, REPS1, TRIM64, PRB3,
B3GALT2, RGS4, ANKRD42, ZNF445, KRT33B, CLUL1, PARP16, HADHB, UBASH3A, DHRS12, DEFB132, DHRS7, CD37, SORBS2, GPR45, PCYT2, KCNAB2, AHSA1, OR2S2, BSN, REXO5, H2BC4, INHBC, PRPF38A, BDH1,
NOTCH2, CRYM, ITGB1, KIR2DS4, CAPZA3, PLCZ1, SLC25A30, NUDCD1, TMC1, SOX6, CNTD1, COA3, RIPPLY1, RERGL, UBA5, STAC, RNF139, OR6P1, MMP12, EIF4H, FCER1G, GABRQ, PCDHB3, SF3A3, SULT1A3,
SELE, LAMC2, ANKRD44, OR3A2, SAMD11, LGALS9C, CER1, TIPE2, SH3PXD2B, MSTN, IL23R, VARS2, NOL12, AK8, MOSMO, OR2T6, ZNF888, CDRT4, DSCAML1, NR5A2, AMY1C, SERP1, FA2H, JPT2, TTC34,
HNRNPCL4, TGFB2, THSD4, CCDC154, H2AC4, SLC19A3, CHAC1, SPINK13, LRRC69, PDE1A, ADAMTSL2, FAM90A17, FAM90A16, FAM90A9, FAM90A15, FAM90A20, FAM90A5, FAM90A13, FAM90A8, FAM90A18, FAM90A14, FAM90A3, MAGEA2B, KRTAP9-9, SDCBP2,
RAPGEFL1, TRIM4, RBM4, KCNB2, SLC30A9, TTBK1, XKR3, MOSPD3, TMEM81, DCUN1D5, SLC34A2, INTS8, VMAC, ACBD5, TIPRL, ATAD1, TRMO, NLRP1, CALM1, MED29, PAF1, MRC2, GUK1, PSEN1, NSUN7,
SYCE3, LPAR5, VPS33A, SSBP3, OR1A1, PRORP, TMEM45A, SYNRG, SARM1, NAXD, MMADHC, IL19, WDR26, CA3, RP1L1, LRIT3, PTPN13, SERPIND1, FOXP4, OR14C36, XAGE1A, SDHC, CLDN2, ALOX12B, DPPA5,
SLC25A48, ESRP1, KPNA7, WFDC9, TP53TG5, GPX6, HSD3B1, HSD17B13, PPP2R5C, CLEC4D, KRTAP24-1, PTCH2, DEFB136, NRSN2, DMAP1, MAFA, EIF5AL1, CLNK, ZNF17, DSG2, VTA1, B3GNT4, CDK5RAP3, ZNF143, LCK,
ADORA2A, CCDC166, GCHFR, RORA, TRPV1, ANKUB1, WFDC10B, IQCK, CCDC86, ZCCHC7, LPXN, DCT, CNFN, KCNK2, ADAM30, CLXN, SLC39A10, SEMA3E, ATIC, PDGFC, FAM234A, CAND2, SCAP, TNFSF13B, BRF2,
ZBTB16, ABCC6, SDCBP, KLK9, LYRM2, UBL4A, TBR1, NDUFB4, UBE2L3, RIMBP3B, TEK, RNF223, FGF7, TNP2, KAT5, CALB2, CPEB4, ESX1, FBXW10B, SCPEP1, EVC2, ZNF236, PIGU, PSG11, KLK10,
GPR152, ZFHX2, THTPA, CCDC181, ETNK1, SLC35D1, CRYGS, G6PC1, EPGN, HEXB, ACP5, METTL16, NACA2, KLHL29, ITGA3, CRX, TMEM247, GSX1, LEFTY1, SLC43A2, IL2, TMEM139, LAMA4, DNAJB11, HSD17B4,
MAP1LC3A, GPR174, ABCG8, TRIM10, SPINK5, RPL19, CDH5, LCN12, OPN1MW3, NDUFS8, SP140, PRSS41, VIPAS39, OR5AL1, RAMP2, NAE1, EBAG9, PIK3IP1, ZBTB32, ZNF213, STC1, RHOV, COG6, SAMSN1, MRI1
